# medial pretectal nucleus

Organism: Mus musculus (genes given as human orthologs)
Source: Harmonizome dataset Allen Brain Atlas Adult Mouse Brain Tissue Gene Expression Profiles
Set type: tissue
Association: gene-tissue associations by differential expression of gene across tissues
Measurement: gene expression by in situ hybridization

High expression (953):
IFT122, ABCC4, TST, ULK4, RSPH14, PAX3, C9orf40, KLRB1, GPR179, NRN1L, PDE6C, WWTR1, MSL3, MZT1, ZNF496, ZMYND10, SCRT2, HOATZ, KCNH2, C2orf81, TRIM55, FXYD3, TBX22, GPR55, SLC67A1,
GDF5, NFKB2, RBP3, TNFSF8, SERPINF2, OPLAH, CXorf66, STPG4, TMEM107, ZFP92, REG1B, TNFRSF14, TTC16, NLRC5, RPL27, HP, PLAU, ST8SIA6, TTC29, USH2A, NR2C2, MEOX2, CCR2, CSPP1, FZD6,
EQTN, KREMEN1, DCHS1, MDH1B, TEKT3, P2RY6, MIF4GD, LSG1, COLEC10, LCTL, DRD3, KIF9, TRIM8, NTSR2, ZNF804B, SLC39A11, PLS1, PLEK, RLN3, AMN1, PCGF5, GP1BB, OR6N1, SFT2D1, SLC25A41,
FAM221A, LEFTY2, TEX11, UCHL3, BDH2, TGIF2LX, MS4A8, SPACA9, CNMD, PCDHGB7, FHAD1, LMAN1L, MYO1H, SPDEF, RHBG, DBX1, ADAMTS15, OSR2, CFAP410, ZNF467, BCL2A1, RIIAD1, ANPEP, COL15A1, CLEC4A,
NOS2, ATP13A1, BANF2, USP53, NADK, INMT, TMEM67, SLC25A42, CHRNA3, UGT2A1, NPTX2, SLC6A18, FLVCR1, CHCHD4, EFHC1, MAP10, RSAD2, ITGA1, VWA3B, MFSD1, OBI1, SPEF2, ADRA2C, VRK2, PLPP2,
NBAS, SERPINB12, PCDHB5, CCIN, GYS2, BCLAF3, GHRH, BCAR3, RARRES2, GPBP1, DCLK1, CGA, SYK, TLCD2, OR56A4, SAXO6, IGFBP1, CRX, CLEC12A, CPLX3, SLC15A4, TDRD1, NADK2, CCDC187, GPR75,
PMEL, POGLUT2, POP1, ZNF780A, TPH1, CYP4F22, RWDD3, SLC24A1, RFC1, CCL25, SLC10A2, TM4SF1, UNC13D, SPA17, CLEC1A, DNAJC5G, PRDX6, B3GALT4, HTR2C, FGFBP3, HTR4, CCDC191, USHBP1, SPAG8, CABCOCO1,
AKR7A2, SLC7A11, OVCH2, ZNF226, KBTBD4, RASSF1, CERS3, DNAH9, CFAP161, PRSS45P, RGCC, DYDC1, GUCY2D, CDH24, HEXIM2, PTCHD3, PSMB8, TPX2, PTPDC1, SLC16A3, CFAP157, NAGLU, DYNC2I1, ZBBX, IFITM3,
STXBP4, SAMD11, HIPK1, CFAP70, POT1, CFH, ALDOC, SACK1D, ZNF23, LITAF, CLCA1, NR0B1, DPP4, PPIL4, CST7, AMPD1, ADH4, PCED1B, GNAT2, TMEM54, ITM2B, SETX, COL4A3, DLGAP5, ID3,
GMNC, RAC2, CYB561D2, ASB12, TERB1, POLE2, ICE2, SUCLG2, PKIB, PDE6B, GPR132, LACC1, TMED1, MARCHF1, CYP21A2, AGTRAP, ANKRD23, TLR9, PPM1N, NT5C3A, KCNH8, NXN, CFAP141, TBC1D25, PDGFC,
ALOXE3, POFUT1, AMHR2, UBQLN2, CEP112, ANKDD1B, RBPMS, EIF2B3, CLTRN, SLC61A1, LPAR5, KMT2E, CLPTM1, LRG1, AGXT2, IRF7, CR1L, SLC6A12, LAMC3, ALX4, CA3, IQUB, CLPP, KIF27, C1S,
PRSS35, DERL1, LRRC18, NECAB3, MCM7, CSTF2, ZAP70, LPXN, DMAC2L, DUOXA2, LRRC46, KXD1, CRYBG3, ASTL, AK4, CSRP2, SEBOX, MTHFD1, TTC4, DALRD3, SETDB2, KRTCAP3, RCN3, USF3, MGAT4C,
OSBPL9, TRMU, ARID1B, COG5, TCEANC, F2R, KRTDAP, TTC36, OR13J1, DUSP23, NSL1, AS3MT, OXGR1, IL40, SLC25A43, PCDHGB3, HOXD8, SPP2, PNP, DRC9, SERP1, MIA, NINJ2, CPXM1, CCDC97,
KCNK15, ABCA13, PRPS2, TMC7, SLC25A29, CCDC180, SULF1, DCTN4, TAAR5, ENKUR, MS4A7, OR10Q1, EDDM3B, HPF1, IGFALS, H2AC15, CBX7, OMP, COL11A2, MYF5, TMEM170A, AKNAD1, STOML3, ADGRD1, PPARGC1B,
C1QB, RPP25, ZNF524, CYP1A1, IL4I1, CDHR4, ELMO3, AGO3, SMC2, RS1, COL16A1, BLOC1S4, CCR6, MYRFL, CENPM, SKAP2, LOXL2, NPR2, PPP1R11, PRR18, EME1, ZSCAN26, PYGL, GABPB1, AKNA,
LOC730159, ACVRL1, EPHB3, CEP192, METTL21C, GPR151, CIB2, MSX1, FAM169A, ZNF648, PATZ1, MXD1, PLK4, ICAM1, WDR27, TTC27, CCNL1, SLC12A4, PKD2L2, INHBE, GATAD2A, DNAH6, TBC1D19, SERPINA12, SERPINA10,
UBXN2A, CHEK2, NRG3, PDS5A, MORN5, LOXL4, TBC1D32, RAB33A, SIX5, STK32B, KLHL34, TMEM160, SLC6A14, AHCTF1, PRR23A, SLC71A2, PHLPP2, CD53, ZNF354A, ACKR5, CNPY4, UGT2B7, JADE2, KIFC2, MEGF6,
EDN1, GPR152, C8B, BPIFA3, RPGRIP1L, ZNF277, ACSS1, MALL, CMKLR2, RASSF9, ELK4, PCDHGB6, ATPAF2, ZNF22, CCDC89, RNF2, ZMYM4, UBQLNL, NECAP1, NAP1L3, SLC17A4, LRRIQ3, IDS, SYCE3, AJUBA,
DDX24, MAB21L1, PHKG1, ST18, MPZL3, DCAF13, CCDC178, AP2A1, ARHGAP29, CHODL, DRC2, C6orf15, QPCTL, MS4A3, DSC3, ASIC3, PSMG3, GPR141, OC90, ADAP2, RFX7, ODAD2, FBXO47, SCG5, NR0B2,
ZNF180, C11orf68, YWHAG, IBA57, CFAP126, LIN28A, LY6G5B, COL5A3, SCGN, RBPMS2, DEF8, CPB1, FCGRT, TUBGCP5, H1-3, ID1, LBR, ALPI, SLC13A4, KRT71, RFX6, EBP, FAM167A, RIPPLY2, POLR1C,
PITX1, TEX55, NEK8, CASTOR2, CTSC, JRKL, OR11H6, PIGH, CDC25C, MRRF, UGDH, GOLGA7, NT5DC2, MRO, ZNF354B, AGBL3, KDM4D, RRAS, INSL6, CHM, NMUR2, CMA1, CLIP1, FRAT1, PLA2G2E,
OR9A2, OR8H1, SH2D1A, HK2, ZNF689, ZNF274, C16orf78, MTRFR, ZC4H2, CDON, PFDN5, LOC102723903, PAMR1, RNF38, ADGRF5, KMT5B, PNLIPRP1, SRSF3, PNMA5, BTNL9, SLC33A2, ZFYVE21, SAG, TRIM21, SLC39A8,
CD300LB, GATA2, ZNF384, CCDC110, TMEM177, YBEY, CFAP52, PROS1, WDR64, TSPYL4, ATP7B, AKR1D1, DNAH12, SAP30BP, ST6GALNAC1, IFT43, PDCD1LG2, NRXN1, AMD1, C4orf46, TTLL9, ACKR3, PARVB, OIP5, SLCO1B3,
APOB, SESN2, SYCP2, C3AR1, SIN3A, IZUMO3, ART5, TMTC4, KLRG1, GPR155, HEY2, ASPG, IFT54, DNAI3, KLK12, SMC4, UACA, KRT75, SLC22A6, MGME1, OR6B1, ELOVL7, FAM117B, KIZ, OR2B11,
LGI4, TFAP2C, ANKUB1, TACR2, REST, PLEKHA4, PCDHGB4, SERPIND1, POR, DNASE1L1, PLA2G6, OR51A7, IL13RA2, ZNF628, HIF1AN, COL8A1, DNAJC3, CRYBB3, STXBP3, PLAC1, HNRNPF, CDH20, MRC1, EPOR, SLU7,
CSF1, STMND1, MID2, CUL1, ART1, DUS4L, PHYH, ZFYVE16, GPRC5A, DYNLT5, SPACA7, ALDH5A1, CDC23, CEACAM20, CCDC60, SPMAP1, CCL24, NRIP2, NUBPL, UAP1L1, IFT81, OR1S1, CALHM5, ABCB10, COLGALT1,
PATL2, MEX3D, EBPL, ANXA2, LRRK1, LRRC34, METTL15, RBIS, SLC10A5, DCTN1, PHLPP1, EPYC, MMP12, CTNNA3, CFAP43, AHNAK, NAT8, DNAJC4, GPR171, RXFP2, IL10RB, RSPH3, IL17RE, SS18, TMEM258,
MAGEE1, NANOG, ERG, ASL, NME5, GPALPP1, CD69, EPPIN, AGBL5, HGD, UBXN10, DAND5, GK2, NYX, LYPD3, PTCRA, AXIN2, CD247, LRRC3B, MORN3, ALDH4A1, FGFBP1, NUDT2, HM13, DERL2,
EIF4E3, ATP4B, DAPP1, ATG2B, EPCIP, LIF, BCL10, MTX2, SH3YL1, ZFP64, RLIG1, OSR1, UBAP2, DSG4, CTRB2, CHD2, IFI35, VCF1, B9D1, JPT2, CCR4, LRRC14B, MNMIP1, SLC12A9, SSBP1,
MAP1S, GALNT6, SDCCAG8, ZNF182, SRD5A3, LRRC56, TSKU, PBK, CAV3, DNM2, LRP5, AGL, OR4Q3, PNMA8B, INTS12, FAU, CYP2C8, USP9X, SEPTIN14, ATP5MC1, ALDH1A1, AMTN, IL5, TCF7L2, SSPOP,
LRP6, THAP11, ZBTB7B, ACMSD, CLVS1, LYG2, CCDC93, IL5RA, CES3, CACHD1, UBE2W, RWDD2A, OPTC, TSTD2, OR10A2, CACNG1, FGF16, COMMD2, PLEKHM3, LOC101929327, TMED5, ABCG2, HTRA2, SPAG7, BBS9,
SF3B2, PBDC1, ANKRD52, RDH10, SSC4D, WWP2, NUDT11, TEKT1, TERB2, GUCY2C, LPAR1, FAM217B, PCDHB8, ATF7IP2, MAN2B2, FYB1, SMNDC1, CBLN2, BEST1, KATNA1, GLYCTK, RBM22, DPYSL2, EXT2, ZCRB1,
STX3, ORC4, KLRD1, CLEC5A, GSX2, CXCR1, CFAP57, PCDHGB2, KCTD8, AKAP14, RPSA, OR10W1, OR1J1, SLC5A8, CCNA1, PLD1, RIN3, MRM2, NT5E, ARRB2, DKK2, PDXK, SLA2, GPC5, REG3G,
FFAR3, IL10, FMO1, MUSK, ZDHHC17, DNALI1, SART1, SLC7A6OS, ZP3, VWF, TMEM89, TMEM17, SRARP, PCSK4, PDLIM4, ITGA10, SLC35D1, TCTN2, PAXX, OTX2, RHOJ, SNX30, CLPSL2, SUCO, RLN1,
SENP7, GZMK, PRPF3, DYNC2H1, C7, DNAH11, H2BC18, HFE, PLCG1, FERMT2, SLC1A6, ZNF726, C1QA, SLC35E3, DLL1, SLC26A3, MTUS2, SMYD3, CASP16P, IFIT1, CYC1, ERMAP, C1orf162, SPECC1L, WNT5A,
GTPBP4, CLEC1B, TMEM221, MBOAT7, CFAP54, CCDC13, GRIN2D, CLDN22, SLC38A12, MRGPRX1, TSPAN15, WFDC1, HSPBAP1, POLD1, MRGPRX4, PRSS38, CAPN10, WDR17, PPWD1, ANKRD17, TKTL2, TMPO, FREM1, KRT8, PLEKHG2,
MRPL34, ZNF664, RGS18, CCNDBP1, MAU2, QRFP, ZSCAN29, PRPS1L1, TRIQK, C10orf53, ANKRD1, ACOX1, GC, ARMC3, MMUT, PEAR1, KRTAP15-1, CBFA2T3, POLQ, ESRRB, PM20D2, DIAPH3, SIKE1, TNFRSF10A, CCL3L3,
ICAM2, SUSD2, P2RX2, CREBZF, SAXO5, SPTY2D1, POLR3G, SPRY4, TRIM10, GK, EPHX3, LGR4, RP1L1, CD84, TM4SF20, SUPV3L1, LDHC, APOH, POP7, GID4, ANAPC5, ARHGAP9, SRI, GK5, SSPN,
TSLP, CCNYL1, BOLA1

Low expression (637):
PROZ, RAB5IF, SDF2L1, CHD1, C1orf146, IAPP, TNN, SEPTIN1, ABCA6, PROSER1, OAZ2, FBXL9P, ATP6V1G3, PIPOX, CREM, UBE2Q1, GALK1, TLE6, RNF167, ANKS6, BRPF3, ABCA8, NXNL2, NIBAN1, RAB7B,
TBX15, DGLUCY, CALN1, CD302, ANKRD35, EPC2, MSLN, XPA, MELK, SLC16A6, EXOSC6, LSM2, CPXCR1, TAL2, F2, GLIS1, TIMD4, ST6GALNAC6, SH3TC2, GFY, UGT2B10, CNTD1, C5orf47, POF1B, S100A5,
PDE10A, MYO5B, ITGB3, NOAZFP, ZFAT, EVC2, B3GNT8, LCMT1, KLK7, ZNF148, RNPEPL1, DNAL1, ABCC1, PRR14L, NUAK1, DMRT2, HTRA1, ENTR1, GNMT, STEEP1, RCOR1, HTR7, GSTM5, UNC119B, CRY2,
ACADS, WARS2, SCAMP4, MEP1A, TSGA10IP, TAS2R1, OTOL1, ZNF750, MRPS18B, IQCC, TRIB2, PRR16, OR11L1, RNF40, KPNA7, PHPT1, GABRP, HOXC8, MORC4, NRTN, QRICH1, USP15, PROCR, NIPBL, ADAM2,
FOXO1, TTC23, USP13, FKBP8, DVL2, CNDP2, ABCC8, BBLN, SERINC4, TXNL4A, GSDMA, ITGB1BP2, KMT5C, TRAPPC1, BICDL1, NASP, KPLCE, CRACR2A, RUSC1, PHTF1, ZRANB3, INTS2, MPLKIP, P4HA2, NEUROD4,
TMEM139, CENPN, MUC13, AP4B1, VPS4A, FLT3LG, TGFBRAP1, SAA1, GTF2F2, SIRT3, SERTAD1, MRPL12, ERCC4, SLC28A2, CSNK2B, URB2, ZKSCAN8, KCNV1, KCNQ4, SLC16A14, IFIT2, CFAP299, LEO1, MET, COL14A1,
METRNL, UBTD1, TIMM50, TXLNA, TSSC4, ANKRD16, PCDHB2, NEK2, SPC24, RUFY4, GCC2, SMYD1, SLAMF7, PTPRT, LARP7, ZCCHC4, TRAT1, SHD, PPM1J, PGM5, SCN4A, WDR70, HNRNPU, CPAP, MICAL2,
BRIX1, YIPF6, ARFIP1, ADRB2, ABHD2, PCDHAC2, CRISPLD2, GTF2H1, SLITRK5, ZIC4, CDCA2, KRT23, COL20A1, ZYX, THG1L, IGF2BP3, NR1H3, GGT6, TEAD4, LMO2, SLC12A8, YEATS2, SCARA5, PAK6, IL7,
XDH, CXCL16, FGFR1OP2, SLC25A51, SLC3A1, DCBLD1, MRPS12, AMELY, ANKLE2, ZDHHC13, MAPKAP1, RAB29, PRR3, NUFIP2, DACH1, JAML, C3orf62, LRRIQ1, IL18BP, ANKRD49, PCMTD1, PTPN22, OSGIN2, CCBE1, PFKFB4,
POLR3GL, EFNA3, KIF2C, ZDHHC16, RGS3, PPP2R2A, BNIP1, MRPL46, FBF1, SNUPN, CCDC157, POLD4, HDDC2, PALMD, KIF15, PRPH, APOM, ISX, RBM26, SLC10A7, PRKCI, SHISAL2B, TLE1, MCU, KLHL42,
ZBTB38, SLC27A5, RC3H1, PYROXD1, UBE2G2, CCDC14, HEXD, PDCL, NCOA2, C1QTNF12, AP3S1, RPS6KB1, FPR2, TXK, FAM149B1, ZNF112, VCPIP1, WDR11, AOC3, MARCO, SNRNP27, WNT4, HENMT1, PPP1R3G, ETV3,
PDILT, TENT4A, CDCP2, UGT1A1, TENM4, CRP, SP8, FMR1, TMEM62, PIKFYVE, TRMT5, MAJIN, GXYLT2, PSMB2, PDK1, PAN3, STN1, DNAAF2, FBRSL1, KGD4, SNRPB2, ARHGEF19, CLDN6, TNF, ITGBL1,
CTH, B3GNT4, CHPF, MCRS1, SLC11A2, GLRA4, ARHGEF18, PLET1, XRCC6, RNF139, FNIP2, TCP11X2, FBXO8, MRPS35, STK11IP, IGSF23, CEP290, ZFR, SARM1, LIAS, RIMS4, PLXND1, INSM1, IER5, ARHGAP25,
SLC17A5, GTF2H2, SPTLC1, SALL1, PEX5, WDR73, ACOXL, CSTF1, MCEE, HCFC1R1, THOP1, TBPL1, GLS, CLIP4, NFYB, PKP2, GYPC, THAP7, AKAP6, CSNK1D, CCL21, MISP, GRAMD1B, PDCD11, TRIM33,
BUB1B, ZNF672, ANKAR, CD320, RPH3AL, ZNF583, AGRP, UTF1, SBSN, TAS2R14, IPMK, NLRP10, PTAFR, B4GALT2, C17orf58, BRD3, HSPA14, MICOS10, C1orf116, ACKR4, KCTD6, EIF6, CAMSAP1, ALPK2, NMRK1,
GPATCH2L, P2RX4, C3orf38, TRIM54, KCNH3, SARS2, ERLIN2, RNF133, NAT10, ACAP3, TMEM218, CYTL1, GEM, OTUB2, CPVL, ADAMTS8, FAT1, OXTR, EVA1C, VWA2, ITSN2, SYCE2, PCDHB11, TSPEAR, WNT7B,
PEX14, ZIK1, FGF6, PRKCZ, HAS3, MYO5C, ECM1, ARHGEF9, RELB, TMUB1, UBA7, FIGN, CD8B, RIOK2, LCOR, GATB, PPP1R7, EZR, CDH3, GPATCH1, ZCCHC8, NFIL3, LRRC26, HDLBP, CCL2,
NTRK3, DLX1, PEAK1, FEM1A, BFAR, CLMP, SH3BP5, F7, ALOX5AP, PPL, CCDC146, SERINC3, PPP1R3C, CPA2, SOX21, SKIDA1, SLC35B4, AKT2, MOV10L1, UBE2F, PARP3, PHLDA2, LSM4, NCF1, TRPM5,
AK9, EIF4ENIF1, BAX, OTOR, MRPL52, DDX60, BRMS1, MAIP1, LCK, SSTR3, TUSC2, TIMM10B, DOK7, MSRB2, SACK1C, LRCH4, CCDC198, A4GNT, ZNF691, GANC, IL2RB, CCKAR, SMARCA4, NAB2, CIAPIN1,
TMEM167B, JADE1, COL4A2, JARID2, CAVIN2, CCL20, NPHP4, PPT1, TPK1, NHEJ1, SIRAL2, LRFN4, CCR7, GAPDHS, CLPTM1L, SF3B3, PRELID3A, TBC1D2, FADD, ARF6, SURF2, DHRS3, ABCA1, RIC8A, YAP1,
ABCF1, MYBPH, BCL2L13, LOC152586, PCDHB14, FBP2, SIGLEC8, HNF1B, GPT, CAPG, HNRNPH2, KLC1, TOP2A, TM6SF1, SERPINA6, SH2D4B, XIRP1, TTLL12, FOSL2, KLHL20, FCMR, ATP12A, OLFML2B, TUFT1, CYP2F1,
TMCO5A, TINAG, ARHGEF2, BPIFB4, FAR2, NIPA2, HIRA, SORBS2, SLC27A3, SLC25A22, DPF2, ACOT8, PKP3, FANCM, ERCC3, CCNB3, ST6GALNAC4, GET3, SCMH1, SPATA22, TCIM, TUT7, TMEM100, LARS2, USP48,
MYO1C, ZNF143, COPB2, GPR88, DKK1, LRRC73, GAN, METTL6, GRM1, HEPH, TMPRSS12, RALA, PLPPR4, RUNX1T1, PCDHAC1, RETSAT, SLC39A6, CDKN2A, SEC13, ZBTB18, KLHL24, ICOS, BCORL1, GCNT1, TRIM39,
ATP6V1B1, APLF, TRNAU1AP, HPGDS, NAF1, METTL5, MIEN1, AREG, NEGR1, RALY, CHD9, POFUT4, TCF4, CD177, AKAP3, GPR107, ALG10, TSPAN12, YJU2B, TRMT10A, OTULINL, NFXL1, RAB2B, RASD2, MED31,
HMGCR, ADGRF2P, PRRG2, ENSA, AMER1, ACADVL, KLHL29, ATG9A, ATP6V1D, SERPINB7, KRT24, RBCK1, LAMA3, CLEC6A, DPYD, TRMT6, STAT5B, ALX3, NOXA1, FSHB, PCNA, CNIH2, ATF6, TSSK1B, ANTXRL,
ZDHHC11, NAA60, PARP14, AZIN1, P2RY2, CHRND, NAT8B, PITRM1, CHMP2B, STARD13, TBX2, MVD
